autosomal recessive congenital ichthyosis 5
Xenopus laevis, Alliance of Genome Resources disease annotations

An autosomal recessive congenital ichthyosis characterized by fine white or greyish-white scales, hyperkeratosis, moderate acanthosis, and moderate parakeratosis that has material basis in homozygous mutation in the CYP4F22 gene on chromosome 19p13.

Identifier: DOID:0060714
Synonyms: ARCI5; autosomal recessive congenital nonlamellar and nonerythrodermic ichthyosis; CYP4F22-RELATED CONDITION; ichthyosis congenita 3; ichthyosis congenita III; lamellar ichthyosis 3
Parent terms: is a autosomal recessive congenital ichthyosis
Evidence codes: IEA electronic annotation

Associated genes (1):
- cyp4f22.S (cytochrome P450 family 4 subfamily F member 22 S homeolog): implicated via orthology, IEA based on CYP4F22 (Hsa)
